GO term: BAD-BCL-2 complex
Species: Danio rerio
Database: Gene Ontology annotations
Description: A heterodimeric protein complex consisting of BAD and BCL-2, members of the Bcl-2 family of anti- and proapoptotic regulators.
Identifier: GO:0097138
Parent terms: is a Bcl-2 family protein complex
Aspect: cellular component
Evidence codes: IBA biological aspect of ancestor

Genes annotated directly (1):
- bada (BCL2 associated agonist of cell death a): part of, IBA
